GO term: proteolysis
Species: Gallus gallus
Database: Gene Ontology annotations
Description: The hydrolysis of proteins into smaller polypeptides and/or amino acids by cleavage of their peptide bonds.
Identifier: GO:0006508
Synonyms: peptidolysis
Parent terms: is a protein metabolic process
Child terms with annotated genes: protein processing (106); membrane protein proteolysis (25); self proteolysis (7)
Aspect: biological process
Evidence codes: IBA biological aspect of ancestor; IEA electronic annotation; IGI genetic interaction; ISS sequence or structural similarity

Genes annotated directly (8):
- CAPN2 (calpain 2): involved in, IEA; IBA; ISS
- CAPN3 (calpain 3): involved in, IEA; IBA; ISS
- CASP6 (caspase 6): involved in, IGI with CASP6 PMID:11953316; IEA
- F9 (coagulation factor IX): involved in, IEA; ISS
- LACTB (lactamase beta): involved in, IBA; IEA
- PAPPA2 (pappalysin 2): involved in, IBA; IEA
- UFSP2 (UFM1 specific peptidase 2): involved in, IBA; IEA; ISS
- XPNPEP3 (X-prolyl aminopeptidase (aminopeptidase P) 3, putative): involved in, IBA; IEA

Genes annotated directly: involved in, IEA; IBA (102):
A0A8V0ZTX9, A0A8V0ZU57, A0A8V0ZWW0, A0A8V0ZXT9, A0A8V1A4K2, ADAM11, ADAM12, ADAM20, ADAM20L, ADAM22, ADAM23, ADAM32, ADAM32L1, ADAM32L2, ADAM33, ADAM8, ADAM9L, ADAMDEC1, ADAMTS1, ADAMTS10, ADAMTS12, ADAMTS13, ADAMTS14, ADAMTS15, ADAMTS17,
ADAMTS18, ADAMTS19, ADAMTS2, ADAMTS20, ADAMTS4, ADAMTS5, ADAMTS6, ADAMTS7, ADAMTS8, ADAMTS9, CAPN1, CAPN10, CAPN11, CAPN13, CAPN14, CAPN15, CAPN6, CAPN7, CAPN8, CELA1, CELA2A, CELA3B, CPA1, CPA2, CPA5,
CPA6, CPB1, CPO, CTRC, CTRL, CTSD, CTSE1, CTSE2, CYM, DNPEP, DPP8, DPP9, ERAP1, F10, FAP, HABP2, HTRA1, HTRA2, HTRA3, IDE, KLK7, LAP3, LOC100857834, LOC107049069, LOC107051160,
LOC107054567, LOC121106428, LOC121106429, LOC121107389, LOC424748, LOC428593, LOC768817, LVRN, NPEPL1, NPEPPS, NRDC, NRIP2, OMP, PGA3, PGB, PGC2, PLG, PROC, PROZ, PRSS2, PRSS3, PRSS55, Q90628, RNPEP, RNPEPL1,
TPP1, TRHDE

Genes annotated directly: involved in, IEA (257):
A0A3Q2UC66, A0A3Q2UIC2, A0A3Q2UPW6, A0A8V0WZG5, A0A8V0X645, A0A8V0X6E3, A0A8V0X8L2, A0A8V0X900, A0A8V0XAE5, A0A8V0XF68, A0A8V0XFW7, A0A8V0XIR6, A0A8V0XNF0, A0A8V0XW86, A0A8V0XWV7, A0A8V0XX66, A0A8V0Y120, A0A8V0Y5I8, A0A8V0Y7Y2, A0A8V0YA33, A0A8V0YA35, A0A8V0YET1, A0A8V0YEU5, A0A8V0YIQ4, A0A8V0YJC3,
A0A8V0YKI3, A0A8V0YKJ6, A0A8V0YL38, A0A8V0YQY6, A0A8V0YSD8, A0A8V0YTQ0, A0A8V0YWC7, A0A8V0Z537, A0A8V0Z7W3, A0A8V0Z880, A0A8V0ZGA5, A0A8V0ZV91, A0A8V0ZYE0, A0A8V1AEI1, ACE, ACE2, ACR, ACRL, ADAM10, ADAM17, ADAM19, ADAM9, ADAMTS3, ADGB, AEBP1,
AFG3L2, AGBL1, AGBL2, AGBL3, AGBL5, AGTPBP1, AMZ2, ANPEP, APEH, APEHL, APH1B, ATG4A, ATG4B, ATG4C, BACE1, BACE2, BLMH, C1R, C1S, C2, CAPN9, CASP1, CASP10, CASP14, CASP18,
CASP2, CASP3, CASP7, CASP8, CFD, CFI, CFLAR, CLPX, COLEC10, COLEC11, CORIN, CPB2, CPD, CPE, CPM, CPN1, CPNE1, CPXM1, CPXM2, CPZ, CTSA, CTSB, CTSC, CTSG, CTSH,
CTSK, CTSL2, CTSO, CTSS, CTSZ, DDI2, DHH, DPEP1, DPEP2, DPP10, DPP4, DPP6, DPP7, ECE1, ECE2, ECEL1, ENDOU, ENPEP, ERMP1, ESPL1, F12, F2, F7, FOLH1, FURIN,
GDF2, GZMA, GZMK, GZMM, HGF, IMMP1L, KEL, KLKB1, LGMN, LMLN, LNPEP, LOC100857883, LOC100858579, LOC101748744, LOC101750376, LOC107050476, LOC107052288, LOC112530482, LOC112531814, LOC112532140, LOC121107589, LOC121108149, LOC121108718, LOC418421, LOC420160,
LOC423176, LOC424109, LOC426093, LOC428867, LONP1, LONP2, LTA4H, MASP1, MASP2, MBTPS1, MBTPS2, MEP1A, MEP1B, METAP1, METAP1D, METAP2, MIPEP, MME, MMEL1, MMP1, MMP10, MMP11, MMP13, MMP15, MMP16,
MMP17, MMP2, MMP23A, MMP24, MMP27, MMP28, MMP7, MMP9, MST1, NLN, NTL, OMA1, OVCH2, PAMR1, PARL, PCASP1, PCASP2, PCASP3, PCSK1, PCSK2, PCSK5, PCSK6, PCSK7, PCSK9, PGPEP1,
PGPEP1L, PHEX, PIGK, PITRM1, PLAT, PLAU, PM20D2, PMPCA, PMPCB, PRCP, PREP, PREPL, PRSS12, PRSS23, PRSS35, PRSS57, PSMD8, REN, SCPEP1, SCRN1, SCRN2, SCRN3, SENP1, SENP2, SENP6,
SENP7, SENP8, SHH, SPG7, SPRTN, ST14, THOP1, TINAG, TINAGL1, TLL1, TLL2, TMPRSS11D, TMPRSS11F, TMPRSS12, TMPRSS13, TMPRSS15, TMPRSS2, TMPRSS3, TMPRSS4, TMPRSS5, TMPRSS6, TMPRSS7, TMPRSS9, TPP2, TRABD2A,
TRABD2B, TYSND1, VASH1, VASH2, XPNPEP1, YME1L1, ZMPSTE24

Genes annotated directly: involved in, IBA (6):
- ADAMTSL2L (ADAMTS like 2-like)
- CNDP1 (carnosine dipeptidase 1)
- CNDP2 (CNDP dipeptidase 2 (metallopeptidase M20 family))
- PAPPA (pappalysin 1)
- PRRG3 (proline rich and Gla domain 3)
- PRRG4 (proline rich and Gla domain 4)

Further genes annotated to more specific terms (34):
A0A8V0YWF9 A0A8V0ZRY6 ATP6AP2 DAG1 F3 FGB FGG HM13 IHH LOC101751669 LRRC27 MYH9 MYRF MYRFL NCSTN OGT P4HB PISD PRKCQ PSEN1 PSEN2 PSENEN RET RHBDD1 SCG5
SDE2 SEC11A SEC11C SLC30A8 SPPL2A SPPL2C STOML2 TM2D3 YIPF5
